Gene set: hsd11b2
Organism: Homo sapiens
Source: Harmonizome dataset GeneRIF Biological Term Annotations
Set type: biological term
Association: gene-biological term associations from literature-supported statements describing functions of genes
Measurement: association by literature curation
hydroxysteroid (11-beta) dehydrogenase 2. There are at least two isozymes of the corticosteroid 11-beta-dehydrogenase, a microsomal enzyme complex responsible for the interconversion of cortisol and cortisone. The type I isozyme has both 11-beta-dehydrogenase (cortisol to cortisone) and 11-oxoreductase (cortisone to cortisol) activities. The type II isozyme, encoded by this gene, has only 11-beta-dehydrogenase activity. In aldosterone-selective epithelial tissues such as the kidney, the type II isozyme catalyzes the glucocorticoid cortisol to the inactive metabolite cortisone, thus preventing illicit activation of the mineralocorticoid receptor. In tissues that do not express the mineralocorticoid receptor, such as the placenta and testis, it protects cells from the growth-inhibiting and/or pro-apoptotic effects of cortisol, particularly during embryonic development. Mutations in this gene cause the syndrome of apparent mineralocorticoid excess and hypertension. [provided by RefSeq, Feb 2010] (NCBI Entrez Gene Database, 3291)

Genes (9):
NR3C1, MAPK1, H6PD, KAT2B, HSD11B2, MAPK3, HSD11B1, INS, SP1
